# Viral_Cairo08_16genes_16-GeneHBClassifier

Organism: Homo sapiens
Source: GeneSigDB
Tissue: Viral
Study organism: Human
Platform: affy_U133A
Source paper: PMID 19061838, TableS101

Table S10. Description of the 16-Gene HB Classifier

Genes (16):
GHR, BUB1, RPL10A, AQP9, E2F5, DLGAP5, C1S, AFP, ALDH2, DUSP9, CYP2E1, APCS, APOC4, IGSF1, NLE1, HPD
